Organism: Homo sapiens
Source: miEAA, miRPathDB GO Biological process mature

microRNAs (17):
hsa-miR-1-3p hsa-miR-1255a hsa-miR-1255b-5p hsa-miR-125a-5p hsa-miR-126-3p hsa-miR-133b hsa-miR-143-3p hsa-miR-145-5p hsa-miR-146a-5p hsa-miR-155-5p hsa-miR-199a-5p hsa-miR-22-3p hsa-miR-223-3p hsa-miR-29b-3p hsa-miR-335-5p hsa-miR-422a hsa-miR-451a

microRNA set: leukocyte migration
